Organism: Rattus norvegicus
Source: Gene Ontology annotations
Aspect: biological process
Evidence codes: IEA electronic annotation; ISO sequence orthology; ISS sequence or structural similarity

Genes annotated directly (2):
- Bmp4 (bone morphogenetic protein 4): involved in, ISS; ISO
- Mesp1 (mesoderm posterior bHLH transcription factor 1): involved in, IEA; ISO

Genes annotated directly: involved in, ISO (6):
- Bmp2 (bone morphogenetic protein 2)
- Pou5f1 (POU class 5 homeobox 1)
- Dkk1 (dickkopf WNT signaling pathway inhibitor 1)
- Robo1 (roundabout guidance receptor 1)
- Robo2 (roundabout guidance receptor 2)
- Gata5 (GATA binding protein 5)

GO term: heart induction
The close range interaction between mesoderm and endoderm or ectoderm that causes cells to change their fates and specify the development of the heart.
Identifier: GO:0003129
Parent terms: is a organ induction; is a regulation of heart morphogenesis
Regulates: positively regulates heart field specification
